Phosphorylation of proteins involved in G1 S transition by active Cyclin E:Cdk2 complexes
Rattus norvegicus, Reactome, Enrichment Map gene sets

Identifier: 10184845
Note: members projected from human orthologs

Genes (4):
Ccne1, Ccne2, Cdk2, Rb1
